# hsa-miR-518a-5p

Organism: Homo sapiens
Source: Harmonizome dataset TargetScan Predicted Conserved microRNA Targets
Set type: microRNA
Association: target gene-microRNA associations predicted using conserved miRNA seed sequences
Measurement: association by computational motif search

Genes (817):
EDA, PFKFB4, ELL2, ZBTB20, AQP8, ADGRG2, CCR6, ATP10A, RBKS, FBXO28, HBEGF, TBX15, MRPL35, KRT26, BRF2, GPR85, SAMD4A, EDN3, SREK1IP1, JRKL, CHIC2, PAN2, AGO3, ATP5MG, C1orf21,
TBC1D13, VPS13A, MED12, CT62, USF3, NR3C2, PREP, MAFK, NHLRC2, SALL4, SYT7, STK26, TFEC, CNOT7, ARPC2, SRPK2, PIANP, SERINC5, TEAD1, PPP2R5E, PARP8, CD33, FBXW7, TMT1A, KCNMA1,
ZNF654, KCNIP4, SLC6A4, MAP1LC3B2, PSMD5, ULK1, SALL1, EDEM1, LYZ, MEF2C, TMED2, KIAA1217, RPRD1A, WDFY3, RAP1A, EXT2, RGMB, NSG1, CDC14B, ACVR1, ZDHHC21, TMEM123, SOCS3, SRC, L3MBTL3,
DAZ1, DAZ4, DAZ2, DAZ3, TMEM106B, MAP1LC3B, PDE10A, WNT3, STXBP5L, SCN1A, CEP350, PIKFYVE, HTR2C, PRNP, MORF4L1, AKAP11, TMEM71, ATP1A2, CA3, DSCAM, KIF1B, SLC35A3, SYT11, SYT10, CNGA3,
HSD17B11, CADM4, CTNNA2, C1QL2, GOLM2, SLC30A6, DAZL, ZSCAN23, SMARCA2, OGDH, DAPK2, VBP1, NFASC, UBE2A, LCOR, KIF24, NOVA1, ACTR3, SYNPO2, TSHZ2, DGKB, LRP6, ELK4, RAP1GAP2, MCC,
TOMM40L, NCAM1, SLCO3A1, MARCKS, DMAC1, IMPDH1, RUFY2, DNAI1, DMRTA2, PAFAH1B2, SLC25A43, PRKD1, ANKRD27, HOOK3, RACGAP1, GAPT, ZFHX3, SLC2A4RG, SEL1L3, ARHGAP42, CHODL, PHF6, MMP24, FBXL20, MYCN,
PGAP2, SHISA6, CCNYL1, ENPP5, HAP1, RNF111, CACNA1E, SCN9A, FOXM1, FYTTD1, MKNK1, TARDBP, STMN2, MYLIP, UBE2D2, ARL4A, AKAP19, KMT5B, ZNF521, TBC1D25, NECAP2, TOR1AIP1, GLCE, BTF3, NDRG1,
RSBN1, LOXL4, LAMTOR3, KIT, CUL4B, MBD4, DCC, IQCK, RHOB, FCHO2, JARID2, C2CD5, NPEPL1, BICD2, RET, RAB8B, LRP2, DPP10, KDM5A, CORO1C, RNF38, ARID4B, PLCL2, SKAP2, SNX4,
CUX1, ACBD5, NPAS3, NOSTRIN, ZCCHC17, PLEKHH1, CSNK1A1, RPL22, HBP1, DKK3, ZCCHC24, MBD3L1, DCP1A, NPFFR2, TADA1, MRPL17, FCHSD2, KIAA1671, PPP1R15B, LRRC4, CTNNBIP1, RBBP7, MAPRE1, VPS54, PRUNE2,
GPR12, LGALSL, STK33, SH3RF3, RORA, DHX40, HACD3, SHISA2, SLC35D1, GNPTAB, HARS1, JAKMIP1, CRTC1, GORAB, TBL1XR1, RPP14, PLCB1, IMPA1, EGR4, KCNIP2, GCNT2, USP12, ELFN2, SIN3B, CHIC1,
ZBTB46, ITGB3, PHLDA3, DCUN1D4, HSPA12A, CFAP263, SLC8A1, KCNH1, DOK6, ABCE1, RPS6KA3, SOCS1, NINL, SEPTIN6, GRM8, ELAVL4, SQLE, KIF3B, ASCL1, TTC28, CBX6, PUM1, APOA5, AARD, SIRT7,
TMEM169, MECP2, ZNF280D, LPIN1, TACC1, SFMBT1, RAP2B, RARG, SLC39A10, SUSD6, TNS1, ATG4B, CPEB4, SENP7, SLC16A6, NRG2, CACUL1, GALNT4, NBEA, SATB2, CRISPLD2, KPNA3, EGR3, NAA30, SGK1,
POC1B-GALNT4, MCAM, SP4, CDC27, RPS6KB1, HELZ, FBXW11, JADE1, NOTCH1, SLAMF1, DTNA, PLEKHA8, YEATS2, MACROH2A1, ELFN1, SSPN, RCOR3, TGM2, DTX2, FAM81A, SNAP29, SEC63, RCOR1, FRMD4A, SMARCA5,
UQCRB, ATP2C1, STK16, NKAPD1, CEP104, PRC1, EFNA5, EPB41L1, MAP2, RABL3, ADAMTS2, UBALD1, N4BP2, AGFG1, CHST11, RUNX3, MBNL2, LONRF1, FOXN3, CMKLR1, PBRM1, DAB2IP, LRRC10, MEF2D, ARK2C,
RAPGEFL1, KSR1, MAP3K20, SLC6A1, RIC3, SERBP1, MTMR2, RASSF5, MED31, SRSF7, SLC1A7, ZBTB38, UBP1, FAM20C, ROCK1, SFRP2, PLXNA2, LHFPL2, SPTSSB, RHOBTB3, RAB22A, NAA25, WDR26, BCLAF1, FBXO10,
ANKRD11, ADGRA2, TCF12, KCNS2, RSPO2, SV2A, RIMS4, CBX7, PHF20, MICU1, DCBLD2, SPEN, ARMC1, CDH6, STRN, NKX3-1, LYPLA1, RBFOX2, RP2, AGAP2, TXNDC5, CDC42EP3, KLHL15, TMEM163, GCSH,
AMER2, CABLES2, FSTL1, AFF2, GALNT2, GGT7, ASIC4, FZD3, SERPINA5, KAT2B, VASH2, DIXDC1, FOXN2, PCDH8, TNRC6A, ANTXR2, SRSF12, ATXN10, KRT2, MTDH, ZFPM2, EIF2S2, ERBB2, SHB, VMA21,
FUBP1, FZD4, VPS37A, CCDC85C, CALD1, TMEM255A, SENP1, CGN, WDR81, LDLR, TENM4, NWD2, DDX50, ARPP19, STX12, RBMS2, COL12A1, AEBP2, PGAP1, PRKAR2B, SAP25, FOXJ2, CYBB, JADE2, AGPAT5,
MAMDC2, ICA1L, SOX21, MSTN, CLDN8, PURA, CNEP1R1, FKBP7, PURB, RAD18, ZNF280B, HNRNPUL1, CLEC3B, LIMCH1, NLN, ZYG11B, IRF2BPL, CLIP4, SOX5, TANC2, SLC25A12, SMC1A, SLC30A5, GMEB2, TNRC6C,
TCEAL8, IKZF2, MRAS, SLC39A14, DCAF7, MAPK14, REV1, TMC6, MAT2B, KANSL1, ITGA5, SRSF10, KMT2E, DCX, NR4A2, PTPN11, KLF12, CPSF6, GSPT1, HNRNPA3, RAB33B, EFNB2, RAPGEF5, SAMD5, ATXN3,
ETV6, EPC2, RAB3IP, TLCD3A, NCKIPSD, SLC38A1, PDLIM3, TPRG1L, KLHL27, GRAMD4, MS4A1, C1QTNF3, PTGFRN, MME, ABLIM1, MYCL, STAG2, ARMC8, CDK13, FBXL5, SLC45A3, COPS2, ZBTB11, CNOT6L, ACSL4,
CELF1, PDS5A, SOX2, GPBP1, CHST12, ABHD2, MED26, NCALD, H3-3B, PIK3C2A, RMND5A, SATB1, TOP1, PTPRN2, TET3, EPAS1, EPB41L4B, PARM1, C6orf89, GCC2, ADRA2A, SMAD4, HUWE1, TNRC6B, PITPNA,
BNC2, HYCC2, KLRG1, TBC1D12, ACVR1C, ABI2, SPCS3, RSPO4, ZNF423, ST8SIA1, EMSY, PSTPIP2, KLF6, FMN1, TMED10, HOXA3, RUBCN, PLEC, HDAC7, FOXO3, ULK2, PTK2B, PRND, KDM7A, TENT4B,
KIAA1210, VPS39, DNAJA2, LNPEP, RAB1B, DLX3, RAB11B, FAM168A, F2R, PAX2, HOXA5, RAP1B, GALNT10, CRMP1, XRN1, B4GALT2, KPNA4, SYNJ2BP, PKNOX2, MAP3K14, HMGCS1, ZNF148, FAM78B, KCNK3, RAB14,
IRF1, FAXC, ZMAT3, ERBB4, CHRDL1, JCAD, SBNO1, NOMO1, GABPA, SYN1, TMEM170B, INSYN2A, ZIC1, LIMD2, PRR5L, JAG1, PSD3, KATNAL1, DIRAS2, BRCC3, DHRS3, PITX1, FIGNL2, CDR2L, PTEN,
SETD1B, FNDC3A, BDNF, CD93, C1RL, AKAP7, DBT, MYT1, SZRD1, SREBF1, STK38, SLC36A2, MSL2, PPP1R3D, CDH13, WIPI2, ZNRF2, ANKRD12, CSRNP3, RAB2B, ATG4A, EHF, SH3KBP1, ZBTB4, SIRT5,
OCRL, RLIM, STX7, ANO6, SCML2, VAPA, TGFBR2, CAB39, CD84, EXOC5, ZEB2, NUDT11, ANK3, PDE7B, PPARGC1B, ZSWIM6, GLDN, DUSP8, TRABD2B, IGSF9B, GARRE1, CCDC6, HNRNPU, NR2F2, FAM120A,
MARCHF1, ANKRD13B, ERLIN2, KDM2A, WIZ, KCNH8, LRP8, CACNA1C, SLC35F1, TAFA5, EEIG1, C2orf68, ELMO1, RFX1, LDB3, SHROOM4, ALS2, RDH10, TAPT1, GAS7, RTN2, IPO9, KLHL5, RAPGEF2, FOXO4,
PLXNA4, NUDT4, IQSEC1, DIAPH1, MYO1D, BCLAF3, SLC7A11, CAMK2A, SAMD8, ESRP2, C6orf132, MIER3, UBASH3B, HSPE1-MOB4, QKI, MOB4, U2SURP, SLC2A1, DAG1, ANO5, CREB3L2, ZBED4, DCLK1, NUS1, RNF8,
PRRG4, TAOK1, SNPH, BCL11B, RPGRIP1L, LIF, EPHA5, SLC30A7, MTCL2, GRIN3A, PLCL1, AIF1L, USP46, C8orf44-SGK3, CREB1, SSR1, SGK3, LRATD1, TM9SF3, ZNF516, SCN2A, ZKSCAN1, SELENON, TFRC, SETD7,
SAP30L, PEA15, ELAVL3, ZBTB47, PRKCA, NUDCD3, TMOD2, SNX27, PAN3, ARFGEF2, RBM33, RIMS2, MAFG, LPGAT1, FRMPD4, CPEB2, THRB, CAMTA1, DGKE, COL19A1, PALM2AKAP2, SMCR8, FRAT1, TENM1, GPX8,
SRGAP3, CPEB3, LDLRAD4, VANGL1, SHC3, MPZL1, ENAH, ITPRIPL2, NSL1, APBB2, ZFX, ETNK1, PCYOX1, ATP11A, SCD, SEPTIN11, PDK3, ATXN1, SOX11, DDHD1, ADAMTS5, MYO5A, XIAP, TRPS1, ELAPOR2,
MXD1, GAB1, FAT3, PCGF3, MAF, PGM2L1, ZNF652, TNPO1, HS6ST3, SEPSECS, STX3, BSN, ZFTA, RNF41, NFIB, HDAC4, DPH3

Link: http://www.targetscan.org/cgi-bin/targetscan/vert_70/targetscan.cgi?mirg=hsa-miR-518a-5p
